Organism: Mus musculus
Source: Gene Ontology annotations
Aspect: biological process
Evidence codes: IDA direct assay; IGI genetic interaction

Genes annotated directly (3):
- Agpat5 (1-acylglycerol-3-phosphate O-acyltransferase 5): acts upstream of or within, IDA PMID:15367102
- Fabp1 (fatty acid binding protein 1, liver): acts upstream of or within, IGI with Scp2 (occurs in liver) PMID:29307784
- Scp2 (sterol carrier protein 2, liver): acts upstream of or within, IGI with Fabp1 (occurs in liver) PMID:29307784

Further genes annotated to more specific terms (114):
Lipe, Apoc3, Gpam, Pnliprp2, Mgll, Dgkb, Dgka, Insig1, Plaat3, Acsl6, Gpat2, Agpat2, Apof, Cat, Daglb, Aadac, Apoa5, Kat5, Awat2, Gpihbp1, Lipa, Pnpla1, Gpr146, Apob, Mir423,
Fabp2, Lpin3, Pgs1, Cps1, Dgkq, Apobr, Pnpla2, Lipc, Arv1, Slc22a4, Dgkz, Angptl3, Dgkh, Dgkd, Abhd16a, Pcsk9, Gk5, Ces1d, Mecp2, Pla2g15, Gpr82, Lpl, Sel1l, Slc27a5, Abhd12,
Plpp1, Agmo, Pnliprp1, Nkx2-3, Cyp2e1, Dgki, Gk2, Lipg, Fitm2, Acsl1, Dgkg, Mttp, Lpin2, Mogat1, Fabp4, Lypla2, Cd36, Faah, Apol6, Dgat1, Plce1, Blvra, Lpin1, Scd1, Cav1,
Gpat4, Pla2g4a, Pnpla3, Dagla, Dgat2l6, Dgat2, Gpx1, Apoe, Apobec1, Dgke, Cav3, Ptpn11, Insig2, Tmem68, Apoa2, Mogat2, Sirt1, Pnpla5, Pnlip, Tmx1, Dgkk, Slc37a4, Plb1, Tnxb, Gpat3,
Abhd6, Dbi, Lpgat1, Gk, Abhd12b, Lmf1, Il6st, G6pc1, Acsl4, Abhd2, Abhd16b, Cpt1a, Apoc1, Ddhd2

GO term: acylglycerol metabolic process
The chemical reactions and pathways involving acylglycerol, any mono-, di- or triester of glycerol with (one or more) fatty acids.
Identifier: GO:0006639
Synonyms: acylglycerol metabolism; glyceride metabolic process; glyceride metabolism
Parent terms: is a neutral lipid metabolic process; is a glycerolipid metabolic process
Child terms with annotated genes: triglyceride metabolic process (86); acylglycerol acyl-chain remodeling (1); diacylglycerol metabolic process (27); monoacylglycerol metabolic process (14); acylglycerol biosynthetic process (34); acylglycerol catabolic process (34)
